endoderm formation (GO:0001706)
Danio rerio, FishEnrichr library GO Biological Process GeneRIF Predicted zscore

Set type: genes predicted for the term from their co-expression with genes already linked to it

Genes (125):
- hcfc1a (host cell factor C1a)
- slc16a1b (solute carrier family 16 member 1b)
- arf1 (ARF GTPase 1)
- gar1 (GAR1 ribonucleoprotein)
- esco2 (establishment of sister chromatid cohesion N-acetyltransferase 2)
- cdt1 (chromatin licensing and DNA replication factor 1)
- ncaph (non-SMC condensin I complex, subunit H)
- pard6gb (par-6 family cell polarity regulator gamma b)
- tbx16 (T-box transcription factor 16)
- akap12b (A-kinase anchoring protein 12b)
- ccne1 (cyclin E1)
- pou5f3 (POU domain, class 5, transcription factor 3)
- rap1aa (RAP1A, member of RAS oncogene family a)
- id1 (inhibitor of DNA binding 1, HLH protein)
- gdf3 (growth differentiation factor 3)
- cenpw (centromere protein W)
- vox (ventral homeobox)
- alcamb (activated leukocyte cell adhesion molecule b)
- cdk2 (cyclin dependent kinase 2)
- gpc4 (glypican 4)
- vgll4l (vestigial like 4 like)
- rad21a (RAD21 cohesin complex component a)
- plrg1 (pleiotropic regulator 1)
- ror2 (receptor tyrosine kinase-like orphan receptor 2)
- sox32 (SRY-box transcription factor 32)
- fgf8a (fibroblast growth factor 8a)
- sae1 (SUMO1 activating enzyme subunit 1)
- tjp3 (tight junction protein 3)
- ctcf (CCCTC-binding factor (zinc finger protein))
- ttk (ttk protein kinase)
- rac1a (Rac family small GTPase 1a)
- smarca4a (SWI/SNF related BAF chromatin remodeling complex subunit ATPase 4a)
- epb41l5 (erythrocyte membrane protein band 4.1 like 5)
- snu13b (SNU13 homolog, small nuclear ribonucleoprotein b (U4/U6.U5))
- smarcc1a (SWI/SNF related BAF chromatin remodeling complex subunit C1a)
- tdgf1 (teratocarcinoma-derived growth factor 1)
- sox19a (SRY-box transcription factor 19a)
- klf17 (KLF transcription factor 17)
- chd7 (chromodomain helicase DNA binding protein 7)
- avd (avidin)
- tnpo2a (transportin 2a)
- pcna (proliferating cell nuclear antigen)
- metap2b (methionyl aminopeptidase 2b)
- foxh1 (forkhead box H1)
- elavl1a (ELAV like RNA binding protein 1a)
- wnt11 (wingless-type MMTV integration site family, member 11)
- aurka (aurora kinase A)
- etv4 (ETS variant transcription factor 4)
- yap1 (Yes1 associated transcriptional regulator)
- her7 (hairy and enhancer of split related-7)
- tor1 (torsin family 1)
- hdac1 (histone deacetylase 1)
- slc43a1a (solute carrier family 43 member 1a)
- prpf8 (pre-mRNA processing factor 8)
- wee1 (WEE1 G2 checkpoint kinase)
- dtl (denticleless E3 ubiquitin protein ligase adapter)
- sox3 (SRY-box transcription factor 3)
- cdc25b (cell division cycle 25B)
- cnot8 (CCR4-NOT transcription complex, subunit 8)
- nolc1 (nucleolar and coiled-body phosphoprotein 1)
- nucleolin (nucleolin multifunctional protein)
- smo (smoothened, frizzled class receptor)
- fgf3 (fibroblast growth factor 3)
- ruvbl2 (RuvB-like AAA ATPase 2)
- rarab (retinoic acid receptor, alpha b)
- ddx27 (DEAD-box helicase 27)
- dkc1 (dyskerin pseudouridine synthase 1)
- sp5l (Sp5 transcription factor-like)
- ctnna1 (catenin alpha 1)
- snw1 (SNW domain containing 1)
- chd8 (chromodomain helicase DNA binding protein 8)
- snai1a (snail family zinc finger 1a)
- ccnd1 (cyclin D1)
- mych (myelocytomatosis oncogene homolog)
- vrtn (vertebrae development associated)
- racgap1 (Rac GTPase activating protein 1)
- efnb2b (ephrin B2b)
- pip5k1aa (phosphatidylinositol-4-phosphate 5-kinase, type I, alpha, a)
- dhx16 (DEAH-box helicase 16)
- ssrp1a (structure specific recognition protein 1a)
- cdh1 (cadherin 1, type 1, E-cadherin (epithelial))
- has2 (hyaluronan synthase 2)
- rbpja (recombination signal binding protein for immunoglobulin kappa J region a)
- smad5 (SMAD family member 5)
- sox11b (SRY-box transcription factor 11b)
- utp25 (UTP25 small subunit processor component)
- eif4ebp3l (eukaryotic translation initiation factor 4E binding protein 3, like)
- ncapd2 (non-SMC condensin I complex, subunit D2)
- pak4 (p21 protein (Cdc42/Rac)-activated kinase 4)
- lft1 (lefty1)
- asb11 (ankyrin repeat and SOCS box containing 11)
- aplnrb (apelin receptor b)
- cyp26a1 (cytochrome P450 family 26 subfamily A member 1)
- ddx39ab (DExD-box helicase 39Ab)
- dhfr (dihydrofolate reductase)
- bmp2b (bone morphogenetic protein 2b)
- nog1 (noggin 1)
- vangl2 (VANGL planar cell polarity protein 2)
- foxa3 (forkhead box A3)
- fgfr1a (fibroblast growth factor receptor 1a)
- hes3 (hes family bHLH transcription factor 3)
- ryk (receptor like tyrosine kinase)
- her5 (hairy-related 5)
- tbxta (T-box transcription factor Ta)
- irx7 (iroquois homeobox 7)
- fbl (fibrillarin rRNA 2'-O-methyltransferase)
- dvl2 (dishevelled segment polarity protein 2)
- tp53 (tumor protein p53)
- ism1 (isthmin 1)
- gsc (goosecoid)
- uhrf1 (ubiquitin-like with PHD and ring finger domains 1)
- amotl2a (angiomotin like 2a)
- sfrp1a (secreted frizzled-related protein 1a)
- wnt8a (wingless-type MMTV integration site family, member 8a)
- ftr82 (finTRIM family, member 82)
- stm (starmaker)
- arf5 (ADP-ribosylation factor 5)
- ctnnb2 (catenin, beta 2)
- apela (apelin receptor early endogenous ligand)
- gspt1l (G1 to S phase transition 1, like)
- ajuba (ajuba LIM protein)
- sall4 (spalt-like transcription factor 4)
- ezh2 (enhancer of zeste 2 polycomb repressive complex 2 subunit)
- grhl3 (grainyhead like transcription factor 3)
- her1 (hairy-related 1)
